PMC2801257__F1
Homo sapiens, Harmonizome dataset PFOCR Pathway Figure Associations 2024

Signaling through the Lymphocyte receptor induces a novel regulatory motif for MAP kinase activation (Pathway Figure Optical Character Recognition, )

Study: PMC2801257
Link: https://pfocr.wikipathways.org/figures/PMC2801257__F1.html
Set type: pathway
Association: protein-pathway associations extracted from figures in published literature
Measurement: association by literature curation

Genes (9):
- BCR (BCR activator of RhoGEF and GTPase)
- BLNK (B cell linker)
- BTK (Bruton tyrosine kinase)
- CD19 (CD19 molecule)
- CD22 (CD22 molecule)
- GRB2 (growth factor receptor bound protein 2)
- LYN (LYN proto-oncogene, Src family tyrosine kinase)
- PTEN (phosphatase and tensin homolog)
- SYK (spleen associated tyrosine kinase)
